spermatogenic failure 74
Xenopus laevis, Alliance of Genome Resources disease annotations

A spermatogenic failure characterized by nonobstructive azoospermia due to complete meiotic arrest at the spermatocyte zygotene or pachytene stage that has material basis in homozygous mutation in the MSH5 gene on chromosome 6p21.33.

Identifier: DOID:0070573
Synonyms: SPGF74
Parent terms: is a autosomal recessive disease; is a spermatogenic failure
Evidence codes: IEA electronic annotation

Associated genes (1):
- msh5.L (mutS homolog 5 L homeolog): implicated via orthology, IEA based on MSH5 (Hsa)
